Organism: Danio rerio
Source: Alliance of Genome Resources disease annotations
Evidence codes: IEA electronic annotation

Associated genes (1):
- cln3 (CLN3 lysosomal/endosomal transmembrane protein, battenin): implicated via orthology, IEA based on CLN3 (Hsa)

Disease: retinitis pigmentosa 101
A retinitis pigmentosa charaterized by macular edema, mild intraretinal pigment migration, and eventual widespread retinal atrophy that has material basis in compound heterozygous or homozygous mutation in the CLN3 gene on chromosome 16p12.
Identifier: DOID:0061299
Synonyms: RP101
Parent terms: is a autosomal recessive disease; is a retinitis pigmentosa
